Organism: Mus musculus
Source: RegNetwork

Targets (221):
Abi3, Ablim3, Abtb1, Acbd4, Ache, Acot11, Adam15, Adra1b, Agap2, AI118078, Aifm3, Ankrd40, Anxa6, Aph1a, Araf, Arhgef10l, Arhgef17, Arid5b, Astn2, Atg2a, Atxn7, B4galt3, Banf1, Bap1, Barx1,
Baz2a, Bcl7c, Bex1, Bex2, Bhlhe40, Bloc1s2, Brat1, Brd2, Brinp2, C87414, Cabp1, Cad, Cadm3, Cadm4, Camk2n2, Casz1, Ccdc25, Ccdc88b, Cebpzos, Cela3b, Chrd, Cib1, Clip3, Clpx, Cmss1,
Cmya5, Cnih2, Cnnm4, Col5a1, Cplx2, Cpt1c, Creb3, Creld1, Ctsf, Cuzd1, Cyp4b1, Cyth2, Ddah2, Dexi, Dmkn, Efhd2, Egfl8, Elapor2, Elk1, Esrra, Fam13a, Flicr, Fmnl3, Fxyd7, Fzr1,
Gas2l1, Gde1, Gfra2, Ggt7, Gpr156, Gpx5, Grik5, Hand2, Hapln4, Hic2, Hmcn1, Hmx3, Hnf1b, Hoxa11, Hoxc6, Hsf1, Ier5l, Ikzf2, Il24, Ilrun, Inava, Insc, Insrr, Itgb4, Jade2,
Kalrn, Kcnb1, Kcnip3, Kcnj14, Kcnk3, Kif18b, Klhdc3, Klhdc8b, Krt9, Laptm5, Lingo1, Lrch4, Lrrn3, Ltb, Lyl1, Lyzl6, M1ap, Mad2l2, Map3k11, Map7d1, Mapk9, Matn4, Mcrs1, Micos13, Mink1,
Mnt, Msi2, Mta3, Mterf4, Myo9b, Nckap5l, Ncoa1, Ndst1, Necab3, Nedd8, Neurog1, Nlgn2, Nlrp1c-ps, Nme6, Nr4a1, Nrxn2, Pank4, Parp16, Pcif1, Pcsk7, Pdap1, Phf2, Phf8, Phlda3, Pigu,
Pik3r2, Pla2g15, Plaur, Plekhh3, Pomgnt1, Ppib, Ppp1r14b, Ppp1r1a, Ppp2r1a, Ppp5c, Ppt2, Pramel5, Prcc, Prx, Psmd11, Rab9b, Rad54l2, Rangrf, Rell2, Rfx1, Rpl41, Rps6ka1, Rusc2, Rxrb, Samd10,
Sema4c, Septin4, Slc12a4, Slc12a8, Slc25a22, Slc30a3, Smo, Snrpb, Spata2l, Spata3, Spns3, Src, Stc1, Supt4a, Sv2a, Svep1, Syt3, Szrd1, Tac2, Tas1r2, Tbc1d22b, Tcp11, Terf2, Tgm2, Timm10,
Tmem109, Tmem134, Tmem145, Tmem270, Tmsb10, Trappc6a, Trim8, Tssk4, Ttbk1, Ube2d1, Ublcp1, Ubqln4, Ubtf, Upf1, Wdr45, Wrnip1, Ypel3, Zbtb22, Zdhhc8, Zfp428, Zfp523

Regulator: mmu-miR-615-5p
